# FOXF2 (forkhead box F2)

Organism: Homo sapiens
Source: ChEA3 tissue library, hematopoietic
Content: genes co-expressed with the factor in samples of this tissue

Co-expressed genes (300):
RP11-366N18.5, RP11-368E13.1, DEFB108D, RP11-284H12.1, KB-1042C11.1, CTA-326K9.1, PMM2P1, RP11-341A22.1, RP11-419N10.6, PIGPP3, LARP7P1, FABP7P1, OR51F3P, STUM, MTRNR2L7, RAB11AP2, RP6-204F4.2, RP11-60E8.3, MTRNR2L13, TMEM95, MTCO1P5, RP11-560A7.1, RP11-192B18.1, RP11-1113L8.6, RP11-642E20.2,
RP11-1113L8.2, DNAJA1P6, SLX9P3, OR7E90P, AC136352.1, OR4E1, OR4A21P, RP11-435I3.1, RP11-506K19.2, CTD-2195M18.2, LLNLF-173C4.1, RP3-354N19.1, OR5AL2P, HLA-V, RP11-361F19.1, CNN2P11, CXCL12, OR9A2, MTND4LP10, OR7E8P, PSG2, RP11-185H22.1, OR7E89P, KRTAP5-1, PRSS33,
OR13K1P, OR10J6P, RP1-66H9.1, FAM166AP3, KRT84, SNX2P2, RP11-556G22.1, CD6, TRMT112P4, MTND5P41, RP11-147B8.1, HMGB3, RP11-429G17.2, MTRNR2L3, RP11-795A2.2, KRTAP19-2, ATP5F1AP4, OAZ2, AP000647.3, MTRNR2L2, RP11-191H23.1, AP000648.3, RP11-715F10.6, AFF2, RP3-384D21.2,
RP11-691F15.1, MTRNR2L5, MTRNR2L4, CDR1, OR4R1P, GLRX5, RP11-513D4.3, PLA2G2E, AC019178.3, ZP3RP, KRTAP13-6P, FOXE1, RP11-326I11.1, PLCD4, TRPS1, CTD-2258A20.3, ALOX15, OR7E149P, RP11-87N24.1, RP11-310K10.1, AC073464.4, SPG7, LHX5, OR8D4, CLIC4P2,
INSL5, CCNT2P1, OR7E103P, AC004022.7, ERVV-1, MTCO3P16, DNM1P47, OR10G8, RP13-266I11.1, MTRNR2L11, OR5B1P, TRAJ4, PSMC1P13, RP11-959I15.1, GEMIN2P2, PAH, OR2B7P, RP11-439I14.1, KLF3P2, NCKAP5, MTCO3P18, OR10V1, RP11-274B21.12, GJE1, PEX12P1,
H2AP, TRAV34, MTRNR2L6, PTCH2, RPS17P11, AC097533.1, MEIS2, WNT1, IFNA21, MROH7, NUTF2P3, DOK7, OR2A13P, FECHP1, BMP5, IKBKGP1, RP11-511B23.4, MS4A12, CCDC13, CCT8L1P, SELE, HOXB1, KRT17P8, FRZB, MTND4P10,
OR10D3, HMGB3P21, E2F6P4, GPR160, OTX2P1, PGBD4P3, TUBB4BP4, RP11-96O20.4, GHC-1077H7.2, RP11-168J5.2, MTRNR2L10, RP1-203C2.4, AC005758.1, TUBB8P4, GON4L, MTCO1P12, CD99P1, PHB1P15, OR7G1, MORC4, NPM1P40, PGLYRP3, OR2J2, PRKACG, IQSEC3P1,
AC004074.4, FOXO3B, KRTAP19-7, TBC1D3P4, SPCS2P3, CARM1, HABP2, OR8G1, MTND2P28, RP11-638L3.2, AP000445.2, NRSN1, CEACAM6, C2orf69P2, GABRA2, OR8B9P, RP6-22P16.1, MTND1P35, PDHA2, ZNF302, MSX1, AC124944.4, CTC-432M15.3, OR56B2, TAAR8,
LLNLF-176F2.1, VN1R46P, ZFHX3, SBK1, AC013439.4, RP11-15H20.2, SLC25A15P4, RP11-20I23.1, REG1CP, RP11-366M4.14, MTATP6P25, OR7E37P, MTND5P16, RP11-45P22.2, SPATS1, TTI2, OTOP3, HS3ST4, AC006509.4, RP11-317P15.6, MTRNR2L1, KRT18P35, MTRNR2L8, RBPMSLP, OR7H1P,
MTRNR2L12, MTND4LP19, AC105342.1, PKNOX2, RPS27P26, MT-ND4L, RP11-872D17.8, RP11-359P18.6, KRT18P45, OR9I1, UGT1A13P, NDUFV3, API5P2, STAG2, NGEF, ZNF354B, ESM1, CCDC88B, SUCLA2P3, TBC1D8B, SACK1A, AC079781.5, ATP5PD, KITLG, ZNF121,
CHL1, GOLGA8Q, GSG1L, PCDHGA2, SPACA1, RUNX1T1, FGF23, FMO2, OR5BN2P, FBP2P1, C6, KRT222, SLC31A1P1, ACTL9, ZBTB12BP, ZNF423, GABRA3, SPATA31F3, CTC-281F24.5, LRAT, RP11-82K18.2, CTC-250P20.1, NEBL, MTND4P33, RP11-583F24.4,
MT-ND3, PGAP1, OR5D18, SNRPGP12, NARS1P2, NR0B2, FAM47B, TRAV8-1, BNIP3P8, TUBB8P3, AGTPBP1, PNRC1, LPL, ASTN2, IFNA4, CLIP1, TMEM45A, SYNE2, RP11-365F18.6, TINAG, RP11-570J4.1, BLOC1S6, SPATA46, OR10W1, OR2M5
